NR1H3 23393188 CHIPSEQ ATHEROSCLEROTICFOAM HUMAN
Homo sapiens, ChEA3, literature ChIP-seq library

Content: genes bound by the factor in one published ChIP-seq study

Putative targets (577):
TOP2A, ZDHHC16, DNAJB11, SLC35F2, OSTF1, MT1G, NHSL3, PSME3, TOMM40, TENT4B, DBI, ADGRE2, PIGS, ZNF618, PHF1, TLNRD1, TGFBI, TNPO3, D2HGDH, SLC38A2, FBXO31, NCOA5, CD74, RGS19, PLCD1,
TMEM144, OLIG2, SERPINB8, CXXC5, WDR77, STING1, GRB2, HM13, NDUFS8, TUBB, MAPK6, ARID5B, ZNF503, CD300A, POU4F1, SLC2A4RG, KCTD3, STARD10, SPP1, MPC1, SORT1, SREBF1, PCGF2, FAM89A, VDAC3,
MIDN, NOTCH1, PNPLA7, DUSP28, JUN, ACTB, SLC46A3, NINJ2, PECR, ODC1, ABCD1, FLVCR2, PTK2, KATNB1, DTNA, WASHC3, MT1X, DUSP14, TUBB4B, NFIX, PTK7, COX19, FIG4, RILPL2, ITPR3,
PARP1, CLIC6, MRPS6, HLA-DMA, SEC61G, ATIC, DHRS3, CD79B, GDPD5, ACOX2, EPSTI1, GBP2, MT1M, NDUFB6, DYNLT5, STK32C, NDE1, C1QB, SRF, TPST2, TUBA1B, DEF6, GLO1, DDX46, PYCR2,
AGT, IRF2BP1, UBE2M, COL4A2, MYLIP, PCNX3, CRYZ, EBI3, MT2A, DUSP7, CST7, MT1A, IGF2BP2, NDFIP2, RAC3, FBP1, EEF1AKMT1, HIBCH, TEX2, VAV3, CRIPAK, CCL5, PDGFRB, ZNF579, CHST13,
BASP1, CBX4, TRIB3, PFKFB4, TLE3, CLPTM1L, TSPAN33, RXRB, IRF8, ARHGAP15, PTPN1, RSPH3, GLIPR1, MCM4, GTPBP2, GLDN, SPIDR, ACADVL, STT3A, FCRLA, MOV10, ADORA3, LYL1, LAIR2, UBALD1,
ACSL1, PANK4, RAB31, PRKCA, HYI, MNT, RILPL1, UBQLN4, IFI6, ALDH18A1, S100A4, RHBDF1, UTP6, PDCD4, COL9A2, MT1F, CNPY3, S100A8, SUSD3, ATP8B4, FN3KRP, PTPRF, SLC2A1, CRELD2, NPL,
CALR, TK1, MELK, HERC1, GPER1, YBX1, BCL2L1, MXD4, ENTPD1, GFPT1, ZNF148, PPP1R27, SLC1A5, RFNG, NUP37, SWAP70, TNFRSF21, CDH23, RARA, NEURL2, CD93, MLLT11, PHACTR2, DNAH1, HK3,
RASL10A, SSBP3, MRPL12, PCNX1, EEF2K, PGD, ZNF787, NENF, HELZ, EEF1A2, LEMD2, TSPAN17, PTEN, ANPEP, CALM3, IL7R, OGFRL1, UBE2J1, SAFB, SLC6A12, ST3GAL4, TMEM63A, YARS1, MAD2L2, RWDD2A,
KIFC1, TXNRD1, ELOVL5, PACSIN3, TMEM37, CAPZA2, SGIP1, ERH, ATP6V1A, CDC42SE1, AP3M2, CSNK2A2, OCIAD2, TKT, LAIR1, WDR82, PHGDH, COL4A1, PNOC, CRBN, CDCA7L, CMTM6, SSH2, CACNB3, SLC43A3,
OLFML2B, AFAP1L1, ACACA, MYD88, MRPL2, CD151, GDF15, STK4, OGG1, PPM1H, MCM3, ME1, FASN, SELENON, TMEM123, FGD3, PEX19, FAM20C, CLDN23, CBS, SESN1, WSB1, TM9SF3, RAB32, CCDC106,
ZFAND2A, PACSIN1, SLC29A3, CAPNS1, PLS1, GNA15, RHOG, MYO5A, OXCT2, FES, LY86, POPDC3, TIGD5, TIPARP, BRD3, MCM6, UBAP2L, UPP1, RGS16, CD82, BMP2K, SLCO2B1, BHLHE40, ARHGEF3, FKBP11,
NUP210, CITED2, CCL3, H1-10, MICAL1, MRPS25, EEPD1, SLC9D1, IFI30, BCL3, ECHDC2, UST, RAI14, ARRB1, SLAMF8, PEA15, ABCA1, PAFAH2, SASH1, PIAS4, TIE1, C1QC, SMPDL3A, ATP5MC3, SLC25A10,
CTSK, MLPH, DAD1, RNASE4, TBC1D8, SMG5, PRMT6, AGPAT5, SPTY2D1, IGFBP2, MAPK13, IRAK2, GCA, VARS2, CPD, TSPAN10, FGL2, OSGEP, SLC12A9, SPINT2, PTGR3, LY6E, CDRT4, TUBA1C, PDXK,
CNDP2, TMED4, CLSTN2, ACKR3, TNFRSF14, SERPINE2, CEBPG, TFDP1, RNF19B, TBC1D13, ACP3, DENND2D, ACP2, UCN2, SPRYD3, TENT5A, CCL20, CLIP4, PSMC4, SLC22A5, SGSM2, OPTN, ICAM2, TMED5, PJA2,
RIPK2, SLC7A10, KLHDC8B, IGFBP6, MYBPC3, DNAJB9, VLDLR, PNPLA6, HELZ2, FAM81A, IER3, ACSL3, ANGEL1, ZBTB21, LONRF1, GMEB2, OLIG1, PXK, XRCC5, RAP1GAP, AHI1, NRIP1, RIN2, DOCK2, COL7A1,
TMEM237, ARHGAP4, SLCO4A1, TMEM181, PLD1, HAMP, GOLPH3L, BMP2, SCAP, APOC1, RUSC1, KCNMB1, PODXL2, GUSB, ZNF653, ALOX5AP, MERTK, CAMK1, ANKRD39, SOX13, CBLB, EMILIN2, MAP1LC3B, MCU, TOMM34,
CTSG, JAM2, SEC62, TMEM158, FBXO6, DYNLT1, PLTP, EBPL, CDC42EP4, TMC6, WDR27, MAP3K1, SLC2A3, IQSEC1, GATAD1, NRAS, EXOSC8, SLC45A4, LRRC25, PDIA3P1, PIM1, ZMAT3, ABCA4, NCF4, SIRT7,
NR1H3, DUSP23, SDAD1, FKBP5, ABCD3, MMP7, AURKAIP1, TMEM87B, CKS2, GNG7, CTPS1, ALDOC, TNFRSF12A, CCL3L3, ZCCHC14, COL6A3, BNIP3, STAG3L4, SMPD2, MCM2, L2HGDH, ECM1, CDR2L, DUSP2, ABCC10,
CDK5RAP2, PIK3CD, PLAUR, MRPL20, PBX4, SYTL3, SGCG, AVPI1, SERTAD2, TFCP2, CCL3L1, WDR45B, FANCE, CHSY1, TIPE3, SORL1, MRPS33, HEBP2, LONP1, PPIL1, TGM2, DLL1, LPIN1, EPN1, PWP1,
MGRN1, FXYD5, SIPA1L2, UBP1, HNMT, TTC5, HSPBAP1, CORO7, LIME1, TNFAIP3, TUBA1A, POFUT2, THOC5, MOSPD3, QARS, CITED4, FGD5, SHOC2, S100A9, RAB3IP, SLC6A6, CEMIP, KYNU, USP3, CD300LF,
XAB2, ARV1, SNX2, VAT1, PFKFB3, ABCG1, CANX, EXOSC2, RFX2, IGFBP4, HLA-DMB, DENND3, PAK1IP1, PAQR7, LDHA, AP1B1, MAFB, SC5D, SCRN1, ARPC4, SCD, EPRS1, PCED1B, CUEDC1, UNC93B1,
MRPL36, DUSP1, SMARCE1, TMEM135, WDSUB1, HCLS1, ACP5, IRS2, BARD1, ZFAND3, PLA2G7, GPAT3, ABHD10, GBP1, THBD, SULT1C2, SLC49A3, PHLDA1, MBP, LYSMD2, IL1RN, GATM, PGM2, JAG1, SLC4A7,
ACTR3, PTTG1
